# maturity-onset diabetes of the young type 6

Organism: Xenopus laevis
Source: Alliance of Genome Resources disease annotations
Evidence codes: IEA electronic annotation

A maturity-onset diabetes of the young that has material basis in heterozygous mutation in the NEUROD1 gene on chromosome 2q31.

Associated genes (2):
- neurod1.L (neuronal differentiation 1 L homeolog): implicated via orthology, IEA based on NEUROD1 (Hsa)
- neurod1.S (neuronal differentiation 1 S homeolog): implicated via orthology, IEA based on NEUROD1 (Hsa)

Identifier: DOID:0111104
Synonyms: maturity-onset diabetes of the young, type VI; MODY6; MODY, type 6
Parent terms: is a maturity-onset diabetes of the young
